Dama mesopotamica: curated Gene Ontology annotations
Source: UniProt-GOA
Evidence codes: ISS sequence or structural similarity

mitochondrial inner membrane (cellular component, GO:0005743)
- MT-CYB (Cytochrome b): located in, ISS
